Organism: Homo sapiens
Source: Enrichr library BioPlanet 2019
Set type: genes taking part in a curated pathway
Resource: https://tripod.nih.gov/bioplanet/

Genes (27):
- MAPK10 (mitogen-activated protein kinase 10)
- FOS (Fos proto-oncogene, AP-1 transcription factor subunit)
- GSTT2 (glutathione S-transferase theta 2 (gene/pseudogene))
- MT1X (metallothionein 1X)
- SOD3 (superoxide dismutase 3)
- CYP1A1 (cytochrome P450 family 1 subfamily A member 1)
- CAT (catalase)
- GSR (glutathione-disulfide reductase)
- HMOX1 (heme oxygenase 1)
- NQO1 (NAD(P)H quinone dehydrogenase 1)
- MAPK14 (mitogen-activated protein kinase 14)
- GCLC (glutamate-cysteine ligase catalytic subunit)
- NFE2L2 (NFE2 like bZIP transcription factor 2)
- NFIX (nuclear factor I X)
- GSTT2B (glutathione S-transferase theta 2B)
- SP1 (Sp1 transcription factor)
- CYBA (cytochrome b-245 alpha chain)
- XDH (xanthine dehydrogenase)
- UGT1A6 (UDP glucuronosyltransferase family 1 member A6)
- SOD2 (superoxide dismutase 2)
- MGST1 (microsomal glutathione S-transferase 1)
- SOD1 (superoxide dismutase 1)
- JUNB (JunB proto-oncogene, AP-1 transcription factor subunit)
- NOX4 (NADPH oxidase 4)
- NFKB1 (nuclear factor kappa B subunit 1)
- MAOA (monoamine oxidase A)
- TXN2 (thioredoxin 2)

Gene list: Oxidative stress
